negative regulation of brain-derived neurotrophic factor receptor signaling pathway
Rattus norvegicus, Gene Ontology annotations

Any process that stops, prevents, or reduces the frequency, rate or extent of signaling via the brain-derived neurotrophic factor receptor signaling pathway.

Identifier: GO:0031549
Synonyms: down regulation of brain-derived neurotrophic factor receptor signaling pathway; down-regulation of brain-derived neurotrophic factor receptor signaling pathway; downregulation of brain-derived neurotrophic factor receptor signaling pathway; negative regulation of BDNF receptor signaling pathway; negative regulation of BDNF receptor signalling pathway; negative regulation of brain-derived neurotrophic factor receptor signalling pathway
Parent terms: is a negative regulation of signal transduction; is a regulation of brain-derived neurotrophic factor receptor signaling pathway
Regulates: negatively regulates brain-derived neurotrophic factor receptor signaling pathway
Aspect: biological process
Evidence codes: ISO sequence orthology

Genes annotated directly (1):
- Fstl4 (follistatin-like 4): acts upstream of or within, ISO
